Organism: Homo sapiens
Source: ChEA3 tissue library, all tissues
Content: genes co-expressed with the factor in samples of this tissue

Co-expressed genes (300):
TUBA1A, MLLT11, CRMP1, NREP, WSB1, TUBB3, JPT1, PAFAH1B3, ATAT1, TUBB2B, UBE2E3, FXYD6, GSTA4, DPYSL5, KLC1, ELAVL4, SOX11, MAP2, TERF2IP, TUBB2A, FNBP1L, PCBP4, TAGLN3, NOVA1, YWHAQ,
CEP170, DPYSL4, RTN1, EIF1B, FEZ1, DLX5, NIPSNAP1, ARL4D, STMN1, MACROH2A2, TMEM35A, INA, NUDT11, TUBB2BP1, BLCAP, ST8SIA2, DLX1, ZNF540, TIA1, CXADR, STMN2, REM2, MAGED4B, SMARCE1, WASF1,
LUC7L, SMIM17, KLHL7, MAPK8, KDM5B, PJA1, HSDL1, USP11, FAM241B, CD200, VPS35, RCN2, SSBP2, AMHR2, BEX1, MRFAP1L1, PNMA1, IFNL4, SERINC1, RUFY3, DCC, GDAP1L1, LNX1, AE000660.4, ZNF737,
DRAXIN, NEFL, HSD11B1L, AASDHPPT, RAD54L2, HADHAP1, TRO, VN1R48P, ZNF821, GNG2, FATE1, H3-3A, TUBB, PCDHB2, PKIA, ZC2HC1A, KLF7, PNMA8A, ATXN10, ATXN7L3B, H3-3B, BEND5, UBQLN2, SCN3A, H2BW2,
ZNF300, MORN4, ANKRD46, HDAC2, SMIM18, NARF, CDH8, SNX4, RTN3, DYNC1LI1, RAB33A, EIF4A1P10, PRH1-PRR4, GPC2, MAGED2, C18orf32, NSG1, TRIM36, ZNF232, CITED1, LRRTM1, EPHB1, NOL4L, RLF, KCTD7,
PRH2, GALNTL6, REEP1, CADM1, AC007395.4, PFN2, C1orf52, BRINP2, ENO2, BRD3, RBBP4P1, DLX6, RPL23AP36, ZC4H2, AP3S2, TSG101, ZZZ3, RND3, GET1, FDX1P1, ING4, ARMH4, SVBP, IST1, STMN4,
BTF3L4, CTB-50E14.5, RNF14, ISLR2, CEP170P1, CHTOP, DNER, DCP1B, DLL3, HCN3, BEX4, PSPHP1, HSPA13, PP2D1, KIFBP, NUDT10, RP1-27O5.3, RP11-381E24.4, MAGED1, PRPSAP2, TMSB15A, TRAM1L1, LEMD1, DDX5, MARCHF6,
AC007326.1, TTC3, HTR3C, PNMA6B, METTL9, CTNNA2, CLASP2, BRD9P2, UCHL1, GRIK2, DCTN3, ARG2, BSCL2, ARMCX3, ACYP1, RCN1P2, FZD3, OR2C1, RUNX1T1, NDUFS2, ZNF558, SLC25A14P1, PCDHB16, MOB4, ACTG1,
MTBP, TM2D3, ZNF738, KLHDC8A, CTD-2021A8.3, ZNF674, MAP1B, SRGAP3, TRAPPC11, USP42, SOX4, MSANTD3-TMEFF1, CCDC112, FANCF, CACFD1, CNN3, CTD-3030D20.1, FER1L5, TCEAL7, DLX2, HNRNPDL, ZNF286B, MAGEL2, RUFY2, GNG3,
POMK, RP11-403B2.10, MAPK10, PAK5, MARCHF5, AC080125.1, TCAF1P1, KIAA1958, ERCC2, STARD3NL, MAGED4, DBN1, SNAPC3, DDAH2, GPR149, MED17, STX12, CBY3, LHX5, RP11-350O14.18, RP11-350D17.3, GSPT2, ATF7IP, SCOC, ADPRS,
PGBD1, GNG4, TMEM169, MPP3, IP6K2, RNF2, DPYSL2, LYG1, ZNF292, ENDOV, SSBP3, BCKDHA, RBBP7, SMARCA5, ACTR1A, EID1, ARL3, TMEM14A, PAPSS1, KBTBD7, SIAH3, SANBR, TSTD2, NXPH2, CCDC90B,
DTD1, SIAH1, ATCAY, VMA22, BAZ2B, NGRN, DOCK8-AS1, ZNF713, SRSF12, RP11-217O12.1, CCDC28B, NICOL1, RP13-608F4.5, MARCKSL1, ZNF274, RP11-44D5.1, HNRNPC, DLL1, PHF21B, CTC-512J12.6, PCDHA6, GRIP1, GPHN, OAZ2, SKP1

Transcription factor: ZSCAN9 (zinc finger and SCAN domain containing 9)
